GAK
Homo sapiens, Harmonizome dataset Pathway Commons Protein-Protein Interactions

cyclin G associated kinase. In all eukaryotes, the cell cycle is governed by cyclin-dependent protein kinases (CDKs), whose activities are regulated by cyclins and CDK inhibitors in a diverse array of mechanisms that involve the control of phosphorylation and dephosphorylation of Ser, Thr or Tyr residues. Cyclins are molecules that possess a consensus domain called the 'cyclin box.' In mammalian cells, 9 cyclin species have been identified, and they are referred to as cyclins A through I. Cyclin G is a direct transcriptional target of the p53 tumor suppressor gene product and thus functions downstream of p53. GAK is an association partner of cyclin G and CDK5. Two transcript variants encoding different isoforms have been found for this gene. [provided by RefSeq, Nov 2013] (NCBI Entrez Gene Database, 2580)

Link: http://www.ncbi.nlm.nih.gov/gene/2580
Set type: interacting protein
Association: protein-protein associations from low-throughput or high-throughput protein-protein interaction data
Measurement: association by data aggregation

Genes (684):
AAK1, ABCD3, ABL1, ABL2, ACACA, ACOT8, ACOX1, ACOX3, ACTB, ACTL6A, ACTN4, ACVR1, ACVR1B, ACVR2A, ACVR2B, ADAM28, ADCK1, ADK, AFF4, AGRN, AHCY, AHNAK, AHRR, AIMP1, AIMP2,
ALB, ALDH3A2, ALDOA, ALK, ALMS1, ALPK3, ALYREF, ANAPC1, ANAPC5, ANAPC7, ANP32A, ANXA1, ANXA2, AP1M1, AP1M2, AP2A1, AP2B1, AP2M1, APOB, APP, AR, ARAF, ARFGEF2, ARG1, ARHGAP9,
ARHGEF12, ASAH1, ATAD3B, ATF2, ATM, ATP13A2, ATP2A2, ATP5F1A, ATP5F1B, ATP5F1C, AURKA, AURKB, AXIN1, AZI2, BAG5, BCAP31, BCR, BMP2K, BMPR1A, BRAF, BRD3, BRD4, BTK, C2CD5, CAD,
CALCOCO2, CALR, CAMK1D, CAMK2A, CAMK2B, CAMK2D, CAMK2G, CAMKK2, CAPRIN1, CAT, CAVIN1, CCNG1, CCNH, CCNT1, CCT2, CCT3, CCT4, CCT6A, CCT7, CDC42BPA, CDC5L, CDK1, CDK12, CDK13, CDK2,
CDK3, CDK5, CDK7, CDK9, CENPF, CHLSN, CHMP2A, CKAP4, CLK1, CLTA, CLTC, COL8A1, COPA, COPB1, COPB2, COPE, COQ8A, CREBBP, CSE1L, CSK, CSNK1A1, CSNK1D, CSNK1E, CSNK1G3, CSNK2A1,
CSNK2A2, CSNK2B, DARS1, DCD, DCK, DCTPP1, DDB1, DDOST, DDR1, DDX20, DDX21, DDX5, DGKZ, DHX15, DHX9, DLAT, DLST, DNAJC10, DNAJC13, DNAJC6, DOHH, DOK1, DOK2, DSC1, DSG1,
DSP, DST, DYNC1H1, DYNC1I2, DYNC1LI1, DYNC1LI2, DYNLL1, DYRK1A, E2F1, ECPAS, EEA1, EEF1D, EEF1G, EEF2, EFTUD2, EGFR, EIF2AK1, EIF2AK4, EIF3A, EIF3B, EIF3C, EIF3D, EIF3E, EIF3F, EIF3G,
EIF3H, EIF3I, EIF3J, EIF3K, EIF3L, EIF4B, EIF4G1, ELAVL1, EML3, ENO1, EPHA1, EPHA2, EPHA7, EPHB1, EPHB2, EPHB3, EPHB4, EPPK1, EPRS1, EWSR1, EXOSC10, EZR, FAM120A, FASN, FBXO22,
FER, FGFR1, FLAD1, FLG2, FLII, FLNA, FLNB, FN3K, FOXC1, FRK, FRYL, FUS, FYN, G3BP1, GANAB, GAPDH, GAPVD1, GCN1, GEMIN4, GEMIN5, GFPT1, GNL3, GOLGA1, GOLGA2, GOLGB1,
GPRC5A, GRAMD1A, GRWD1, GSK3A, GSK3B, GSN, GTF2I, GYS1, H1-1, H4C6, HACD3, HCK, HDAC1, HDAC6, HEBP1, HERC2, HIPK1, HMGB1, HNRNPA1, HNRNPA2B1, HNRNPA3, HNRNPAB, HNRNPC, HNRNPD, HNRNPDL,
HNRNPF, HNRNPH1, HNRNPK, HNRNPL, HNRNPM, HNRNPR, HNRNPU, HNRNPUL1, HNRNPUL2, HRNR, HSD17B4, HSP90AA1, HSP90AB1, HSP90B1, HSPA1B, HSPA4, HSPA5, HSPA8, HSPA9, HSPB1, HSPD1, HSPH1, HTATSF1, IARS1, IDS,
IGF1R, IGF2BP1, IGF2BP3, IKBKE, ILF2, ILF3, INPPL1, INSL6, INSR, IPO7, IQGAP1, IRF7, IRS4, ITGB4, ITK, ITPR3, JAK1, JAK2, JAK3, JUP, KARS1, KIT, KLB, KPNB1, KRT1,
KRT10, KRT13, KRT14, KRT15, KRT16, KRT17, KRT18, KRT19, KRT2, KRT4, KRT5, KRT6A, KRT6B, KRT7, KRT73, KRT74, KRT77, KRT78, KRT8, KRT80, KRT9, KTN1, LAMB2, LARP1, LARP4B,
LARS1, LGALS3BP, LGR4, LIMA1, LIMD1, LIMK1, LIMK2, LMNA, LMNB1, LRRK1, LRRK2, LSM14A, LYN, LYZ, MAP1B, MAP2K1, MAP2K2, MAP2K4, MAP2K7, MAP3K1, MAP3K11, MAP3K2, MAP3K3, MAP3K4, MAP3K5,
MAP4K2, MAP4K5, MAPK1, MAPK10, MAPK14, MAPK3, MAPK6, MAPK8, MAPK8IP3, MAPK9, MAPKAPK2, MAPKAPK3, MARK1, MARK2, MARK3, MARK4, MARS1, MATR3, MAX, MCL1, MDN1, MELK, MEP1B, MET, MLEC,
MLLT1, MNAT1, MRE11, MSH2, MSH6, MTIF2, MTOR, MTREX, MVP, MYBBP1A, MYC, MYH9, MYL6, MYLK, NAP1L1, NAT10, NCK2, NEK11, NEK9, NFU1, NIP7, NLK, NONO, NOP2, NPM1,
NQO2, NRF1, NSUN2, NTRK1, NUAK1, NUCLEOLIN, NUMA1, OSBPL3, OSBPL6, PABPC1, PABPC4, PAK4, PARP4, PDE4A, PDHA1, PDHB, PDIA4, PDLIM5, PDPK1, PDX1, PFKP, PHB1, PIGK, PIK3R2, PIM1,
PIP4K2C, PKM, PKMYT1, PKN1, PKN2, PKN3, PLCB2, PLCG1, PLEC, PLK4, POLE, POLE3, POLE4, POLR1A, POLR1C, PPIA, PPL, PPP2R5E, PRDX1, PRKAA1, PRKAA2, PRKAB1, PRKAB2, PRKACA, PRKAG1,
PRKAG2, PRKCA, PRKCB, PRKCD, PRKCQ, PRKCSH, PRKD2, PRKDC, PRMT1, PRPF19, PRPF4, PRPF6, PRPF8, PSMA2, PSMA4, PSMA6, PSMA7, PSMB1, PSMB4, PSMC1, PSMC2, PSMC3, PSMC4, PSMC5, PSMC6,
PSMD1, PSMD11, PSMD12, PSMD13, PSMD2, PSMD3, PSMD4, PTBP1, PTK2, PTK2B, PTK6, PTPN18, PTPRK, PUF60, PUM2, QARS, RAB35, RACK1, RAD17, RAD50, RAN, RANBP2, RANGAP1, RARS1, RBBP7,
RBMX, RIPK2, RPL10, RPL10A, RPL11, RPL12, RPL13, RPL13A, RPL14, RPL15, RPL17, RPL18, RPL18A, RPL19, RPL22, RPL23, RPL23A, RPL24, RPL27, RPL27A, RPL3, RPL30, RPL31, RPL35A, RPL37A,
RPL4, RPL5, RPL6, RPL7, RPL7A, RPL8, RPLP0, RPLP1, RPN1, RPN2, RPS10, RPS11, RPS12, RPS13, RPS14, RPS15A, RPS16, RPS18, RPS19, RPS2, RPS20, RPS21, RPS23, RPS24, RPS25,
RPS26, RPS27, RPS28, RPS29, RPS3, RPS3A, RPS4X, RPS5, RPS6, RPS6KA1, RPS6KA2, RPS6KA3, RPS6KA4, RPS6KA6, RPS7, RPS8, RPS9, RPSA, RRBP1, RUVBL1, RUVBL2, S100A8, S100A9, SACK1A, SACK1H,
SARS1, SEC16A, SERBP1, SERPINB12, SF3A1, SF3B1, SF3B2, SF3B3, SF3B4, SFPQ, SGPL1, SH3GL3, SHC1, SIK2, SIK3, SLK, SMARCA4, SMC2, SMC4, SMC6, SNRNP200, SNRNP40, SNRPA1, SNRPB2, SNRPD2,
SNRPD3, SNRPE, SOCS1, SOCS5, SPEG, SPR, SPTAN1, SPTBN1, SQSTM1, SRC, SRP14, SRP9, SRPK1, SRRM2, SSB, STAT3, STAU1, STK10, STK16, STK3, STK33, STK4, STRAP, SUB1, SURF4,
SYK, SYNCRIP, TAF1, TANK, TAOK1, TAOK3, TBK1, TBKBP1, TCP1, TEC, TESK2, TFG, TGFBR1, TGM3, THOC2, TMED10, TMED2, TMED9, TMEM94, TMX1, TNFRSF14, TNIK, TNK1, TNK2, TNPO1,
TP53BP1, TPR, TRIM28, TRPS1, TTN, TUBA1B, TUBA1C, TUBA4A, TUBB, TUBB3, TUBB4B, TYK2, UBA52, UBASH3A, UBC, ULK3, UPF1, USO1, UTRN, VBP1, VCP, WEE1, XPO1, XRCC6, XRN2,
YBEY, YBX1, YES1, YWHAE, YWHAG, YWHAQ, YWHAZ, ZNF326, ZNRD2
